Organism: Homo sapiens
Source: miEAA, NPInter mature

microRNAs (11):
hsa-miR-1321 hsa-miR-138-2-3p hsa-miR-149-3p hsa-miR-1913 hsa-miR-193b-3p hsa-miR-214-3p hsa-miR-3154 hsa-miR-324-3p hsa-miR-615-3p hsa-miR-761 hsa-miR-877-3p

microRNA set: MYH14
